Organism: Drosophila melanogaster
Source: FlyEnrichr library GO Biological Process GeneRIF
Set type: genes linked to the term through PubMed papers that mention both

Genes (11):
- ato (atonal)
- crb (crumbs)
- Egfr (Epidermal growth factor receptor)
- emc (extra macrochaetae)
- eya (eyes absent)
- gl (glass)
- Ire1 (Inositol-requiring enzyme-1)
- OSCP1 (Organic solute carrier partner 1)
- Pph13 (PvuII-PstI homology 13)
- Usp5 (Ubiquitin specific protease 5)
- wg (wingless)

Gene list: compound eye photoreceptor development (GO:0042051)
